linoleic acid metabolic process
Homo sapiens, Gene Ontology annotations

The chemical reactions and pathways involving linoleic acid, an unsaturated omega-6 fatty acid that has the molecular formula C18H32O2.

Identifier: GO:0043651
Synonyms: linoleic acid metabolism
Parent terms: is a long-chain fatty acid metabolic process; is a unsaturated fatty acid metabolic process; is a olefinic compound metabolic process
Aspect: biological process
Evidence codes: IBA biological aspect of ancestor; IDA direct assay; IEA electronic annotation; ISS sequence or structural similarity; TAS traceable author statement

Genes annotated directly (12):
- GSTA1 (glutathione S-transferase alpha 1): involved in, IDA PMID:16624487
- ALOXE3 (arachidonate epidermal lipoxygenase 3): involved in, IDA PMID:12881489; IDA PMID:17045234; IBA; IEA
- ALOX12B (arachidonate 12-lipoxygenase, 12R type): involved in, ISS; IBA; IEA
- GSTP1 (glutathione S-transferase pi 1): involved in, IDA PMID:16624487
- CYP4A11 (cytochrome P450 family 4 subfamily A member 11): involved in, IBA
- ALOX15 (arachidonate 15-lipoxygenase): involved in, IDA PMID:8334154; IEA
- PNPLA8 (patatin like domain 8, phospholipase A2): involved in, IDA PMID:15695510
- CYP4A22 (cytochrome P450 family 4 subfamily A member 22): involved in, IBA
- CYP2J2 (cytochrome P450 family 2 subfamily J member 2): involved in, IDA PMID:11901223
- ALOX15B (arachidonate 15-lipoxygenase type B): involved in, IBA; IEA
- ALOX12 (arachidonate 12-lipoxygenase, 12S type): involved in, IDA PMID:8319693
- GSTM2 (glutathione S-transferase mu 2): involved in, IDA PMID:16624487

Genes annotated directly: involved in, TAS (7):
ABCD1, ELOVL1, ELOVL2, ELOVL3, ELOVL5, FADS1, FADS2

Shown not to apply (1):
- ALOX12 : involved in, IDA PMID:1851637
